Organism: Homo sapiens
Source: TFLink, small- and large-scale evidence (part 2 of 3)

Targets, continued:
GPR35, GPR6, GPR63, GPRC5B, GPRC5C, GPS1, GPS2, GPSM1, GPSM2, GPSM3, GPT, GPT2, GPX1, GPX2, GPX3, GPX4, GRB14, GRB2, GRB7, GREB1, GRHPR, GRINA, GRK3, GRK4, GRK6,
GRM1, GRM2, GRN, GRSF1, GRWD1, GSDMD, GSE1, GSK3A, GSN, GSPT1, GSR, GSTCD, GSTK1, GSX1, GTF2A1, GTF2A2, GTF2B, GTF2E2, GTF2H1, GTF2H2C, GTF2H3, GTF2H4, GTF2I, GTF2IRD1, GTF3C1,
GTF3C3, GTF3C4, GTF3C5, GTPBP1, GTPBP10, GTPBP3, GTPBP6, GTPBP8, GTSE1, GUCD1, GUF1, GUSB, GVQW3, GXYLT1, GZF1, H1-10, H1-2, H1-4, H2AC11, H2AC14, H2AC20, H2AC4, H2AJ, H2AX, H2AZ1,
H2AZ2, H2BC13, H2BC14, H2BC15, H2BC21, H2BC4, H3-3A, H3C1, H4C1, H6PD, HAAO, HACD1, HACD2, HACD3, HACE1, HACL2, HADHA, HADHB, HAGH, HAL, HAPSTR1, HARBI1, HARS1, HARS2, HASPIN,
HAUS2, HAUS3, HAUS4, HAUS5, HAUS6, HAUS8, HAVCR2, HBP1, HBS1L, HCFC1, HCFC1R1, HCFC2, HCN3, HDAC1, HDAC10, HDAC11, HDAC2, HDAC3, HDAC4, HDAC5, HDAC6, HDAC7, HDGF, HDHD2, HDHD3,
HDIP1, HDLBP, HEATR1, HEATR4, HEATR5A, HEATR6, HEBP1, HEBP2, HECTD1, HECTD3, HELB, HELQ, HELZ2, HEMK1, HEMK2, HERC3, HERC5, HERPUD1, HERPUD2, HES1, HES2, HES4, HES6, HEXA, HEXIM1,
HEXIM2, HEY1, HEYL, HGD, HGFAC, HGH1, HHAT, HHEX, HIBADH, HIBCH, HIC2, HID1, HIF1AN, HIGD2B, HILPDA, HINFP, HINT1, HINT3, HIP1, HIP1R, HIPK1, HIRA, HIRIP3, HIVEP1, HIVEP2,
HJURP, HK2, HKDC1, HLA-A, HLA-C, HLA-DMA, HLF, HM13, HMBOX1, HMBS, HMG20A, HMGA1, HMGA2, HMGB1, HMGB2, HMGCS1, HMGN1, HMGN2, HMGN3, HMGXB3, HMGXB4, HMMR, HMOX1, HMOX2, HNF1A,
HNF4G, HNMT, HNRNPA1, HNRNPA2B1, HNRNPA3, HNRNPAB, HNRNPC, HNRNPD, HNRNPDL, HNRNPF, HNRNPH1, HNRNPH2, HNRNPH3, HNRNPK, HNRNPL, HNRNPLL, HNRNPR, HNRNPU, HNRNPUL1, HNRNPUL2, HNRNPUL2-BSCL2, HOMER1, HOMER2, HOOK1, HOOK2,
HOOK3, HOXA4, HOXA5, HOXC6, HOXC9, HP1BP3, HPCAL1, HPD, HPN, HPS4, HPS5, HRAS, HRCT1, HRH3, HROB, HS2ST1, HS3ST2, HS3ST5, HS6ST1, HSBP1L1, HSD11B1L, HSD11B2, HSD17B10, HSD17B11, HSD17B12,
HSD17B2, HSD17B4, HSD17B6, HSD17B7, HSD17B8, HSDL1, HSF2BP, HSF4, HSP90AA1, HSP90AB1, HSP90B1, HSPA1A, HSPA1B, HSPA1L, HSPA5, HSPA8, HSPA9, HSPB1, HSPB6, HSPB9, HSPBP1, HSPD1, HSPE1, HSPE1-MOB4, HSPG2,
HSPH1, HTD2, HTR5A, HTRA2, HTT, HUNK, HUS1, HUWE1, HYPK, IARS1, IARS2, IBA57, IBTK, ICAM1, ICE1, ICE2, ICMT, ID2, ID3, IDE, IDH1, IDH2, IDH3B, IDH3G, IDNK,
IDUA, IER2, IER3IP1, IFFO1, IFFO2, IFI27L1, IFI35, IFI6, IFIT3, IFNAR1, IFNGR1, IFNLR1, IFRD1, IFT20, IFT25, IFT38, IFT56, IFT74, IFT80, IFT81, IFT88, IFTAP, IGDCC3, IGF2BP1, IGF2BP2,
IGF2BP3, IGF2R, IGFL4, IGFLR1, IGHMBP2, IGSF23, IGSF8, IK, IKBKB, IKBKG, IKZF2, IKZF3, IKZF4, IKZF5, IL10RB, IL11, IL11RA, IL13RA1, IL17D, IL17RB, IL17RE, IL18R1, IL1R1, IL1RAP, IL1RN,
IL34, IL40, IL4I1, IL4R, IL5, IL5RA, IL6R, IL6ST, ILDR2, ILF2, ILK, ILKAP, ILRUN, IMMP2L, IMMT, IMP4, IMPA1, IMPA2, IMPACT, IMPDH1, IMPDH2, INAFM1, INAVA, INCENP, ING1,
ING2, ING3, ING5, INHBE, INIP, INKA2, INO80, INO80B, INO80B-WBP1, INO80C, INO80E, INPP1, INPP4A, INPP5B, INPP5D, INSIG2, INSR, INTS1, INTS11, INTS12, INTS14, INTS3, INTS4, INTS5, INTS6,
INTS8, INTS9, IP6K2, IPO11, IPO13, IPO4, IPO5, IQANK1, IQCB1, IQCC, IQCK, IQCN, IQGAP2, IQGAP3, IQSEC1, IRAK1, IRAK1BP1, IRF2, IRF2BP2, IRF2BPL, IRF3, IRF5, IRF9, IRGQ, IRS1,
IRX3, ISCA2, ISG15, ISG20, ISG20L2, ISL2, ISLR2, ISM1, ISM2, ISOC1, IST1, ISX, ISY1, ITCH, ITFG2, ITGA6, ITGA7, ITGAE, ITGAV, ITGB1, ITGB1BP1, ITGB3BP, ITGB4, ITGB5, ITK,
ITM2C, ITPA, ITPR1, ITPR3, ITPRID2, ITPRIPL2, ITSN1, ITSN2, IVD, IWS1, IZUMO4, JADE1, JADE2, JAGN1, JAK2, JARID2, JMJD1C, JMJD4, JMJD6, JMJD7, JMY, JRK, JRKL, JSRP1, JTB,
JUN, JUNB, JUP, KALRN, KANK1, KANK2, KANSL1, KANSL2, KANSL3, KANTR, KARS1, KAT2A, KAT2B, KAT5, KAT6B, KAT7, KATNA1, KATNB1, KATNBL1, KATNIP, KAZALD1, KBTBD2, KBTBD3, KBTBD4, KBTBD7,
KCNAB2, KCNB1, KCNC3, KCNH6, KCNJ11, KCNK12, KCTD14, KCTD15, KCTD16, KCTD18, KCTD20, KCTD21, KCTD3, KCTD5, KCTD6, KCTD7, KCTD9, KDELR1, KDELR2, KDM1A, KDM1B, KDM2A, KDM2B, KDM3A, KDM3B,
KDM4A, KDM4C, KDM4D, KDM5A, KDM5B, KDM5C, KDM5D, KDM6B, KDM7A, KDM8, KDSR, KGD4, KHDC4, KHDRBS1, KHDRBS3, KHK, KHNYN, KHSRP, KIAA0232, KIAA0513, KIAA0753, KIAA0825, KIAA1143, KIAA1191, KIAA1217,
KIAA1586, KIAA1671, KIAA1958, KICS2, KIDINS220, KIF12, KIF13A, KIF14, KIF15, KIF16B, KIF18A, KIF18B, KIF20A, KIF20B, KIF21A, KIF22, KIF23, KIF27, KIF2A, KIF3B, KIF4A, KIF9, KIFBP, KIFC1, KIFC2,
KIFC3, KIN, KLB, KLC4, KLF11, KLF13, KLF16, KLF6, KLF7, KLHDC1, KLHDC10, KLHDC3, KLHDC4, KLHL12, KLHL17, KLHL2, KLHL20, KLHL21, KLHL22, KLHL27, KLHL28, KLHL30, KLHL32, KLHL7, KLHL9,
KLLN, KMT2A, KMT2B, KMT2C, KMT2E, KMT5A, KMT5B, KNL1, KNOP1, KNSTRN, KNTC1, KPNA1, KPNA2, KPNA3, KPNA5, KPNA7, KPNB1, KRABD4, KRAS, KRCC1, KREMEN2, KRI1, KRIT1, KRR1, KRT10,
KRT10-AS1, KRT18, KRT8, KRTCAP2, KSR1, KTN1, KXD1, KYAT1, KYNU, L2HGDH, L3MBTL1, LACTB2, LAD1, LAGE3, LAMB2, LAMP1, LAMP2, LAMTOR1, LAMTOR2, LAMTOR3, LAMTOR4, LAMTOR5, LANCL2, LAP3, LAPTM4A,
LAPTM4B, LARGE2, LARP1, LARP1B, LARP4, LARP4B, LARS1, LARS2, LBHD1, LCA5L, LCK, LCLAT1, LCMT1, LCMT2, LCN12, LCOR, LCORL, LDAH, LDB1, LDHA, LDHD, LDLR, LDLRAD4, LEAP2, LEMD2,
LEMD3, LENG1, LENG8, LEO1, LEPR, LEPROT, LEPROTL1, LETM1, LETMD1, LGALS1, LGALS3BP, LGALS8, LGR4, LHFPL5, LIAS, LIFR, LIG1, LIG3, LIG4, LIME1, LIMK2, LIMS1, LIMS2, LIN28B, LIN52,
LIN54, LIN7B, LIN7C, LIPA, LIPC, LIPT1, LIPT2, LITAF, LMAN1, LMAN2, LMBR1, LMBRD2, LMCD1, LMF1, LMF2, LMNA, LMNB1, LMNB2, LMNTD2, LMO4, LMO7, LMTK1, LMTK2, LNP1, LOC102724594,
LONP1, LONP2, LONRF3, LOX, LPAR6, LPCAT1, LPCAT3, LPCAT4, LPGAT1, LPIN1, LPIN2, LPIN3, LPP, LRCH1, LRCH3, LRFN2, LRFN4, LRIG1, LRIG2, LRIG3, LRMDA, LRP1, LRP11, LRP12, LRP2,
LRP2BP, LRP3, LRP6, LRPAP1, LRPPRC, LRR1, LRRC1, LRRC23, LRRC27, LRRC28, LRRC34, LRRC37A3, LRRC37B, LRRC40, LRRC42, LRRC45, LRRC46, LRRC47, LRRC56, LRRC57, LRRC58, LRRC59, LRRC61, LRRC75B, LRRC8A,
LRRC8B, LRRC8D, LRRC9, LRRD1, LRRFIP1, LRRFIP2, LRRK1, LRTOMT, LRWD1, LSAMP, LSG1, LSM1, LSM11, LSM14A, LSM2, LSM5, LSM7, LSM8, LSR, LSS, LTAP1, LTB4R2, LTBP1, LTBP3, LTBR,
LTN1, LTO1, LTV1, LUC7L, LUC7L2, LUC7L3, LYAR, LYNX1, LYPD5, LYPLA2, LYPLAL1, LYRM1, LYRM2, LYRM4, LYRM7, LYSMD1, LYSMD3, LYZ, LZIC, MAB21L3, MAB21L4, MACO1, MACROD1, MACROH2A1, MAD1L1,
MAD2L1, MAD2L1BP, MADCAM1, MADD, MAEA, MAEL, MAF, MAF1, MAFA, MAFF, MAFK, MAGED1, MAGI2, MAGIX, MAGOH, MAGOHB, MAGT1, MAK16, MALSU1, MALT1, MAML1, MAML3, MAMSTR, MAN1A1, MAN1B1,
MAN2A2, MAN2C1, MANBAL, MANEAL, MANF, MAP2K1, MAP2K2, MAP2K3, MAP2K7, MAP3K10, MAP3K11, MAP3K12, MAP3K13, MAP3K14, MAP3K2, MAP3K3, MAP3K5, MAP3K7, MAP3K8, MAP3K9, MAP4, MAP4K4, MAP4K5, MAPDA, MAPK1,
MAPK12, MAPK13, MAPK14, MAPK1IP1L, MAPK3, MAPK6, MAPK7, MAPK8, MAPK8IP2, MAPK9, MAPKAPK3, MAPKAPK5, MAPKBP1, MAPRE2, MAPT, MARCHF4, MARCHF6, MARCHF7, MARCHF8, MARK2, MARK3, MARK4, MARS1, MARS2, MARVELD2,
MASP1, MASP2, MAST2, MAST3, MAST4, MASTL, MAT1A, MAT2A, MAT2B, MATCAP1, MATCAP2, MATK, MATR3, MAX, MAZ, MBD2, MBD3, MBD3L1, MBD6, MBLAC2, MBNL1, MBNL2, MBNL3, MBOAT7, MBTD1,
MBTPS1, MBTPS2, MCAT, MCC, MCCC1, MCCC2, MCEE, MCF2L, MCFD2, MCL1, MCM10, MCM2, MCM3, MCM3AP, MCM4, MCM5, MCM6, MCM7, MCM8, MCM9, MCOLN1, MCPH1, MCRIP1, MCRIP2, MCRS1,
MCTS1, MCUR1, MDC1, MDH1, MDH2, MDM4, MDN1, MDP1, MEA1, MEAF6, MEAK7, MED1, MED10, MED13, MED13L, MED14, MED15, MED16, MED18, MED19, MED20, MED21, MED22, MED23, MED26,
MED29, MED31, MED4, MED6, MED7, MED8, MED9, MEF2A, MEF2B, MEF2D, MEGF8, MEIS1, MEIS2, MELK, MEMO1, MEPCE, MERTK, MEST, MET, METAP1, METAP1D, METAP2, METRN, METTL1, METTL13,
METTL15, METTL22, METTL23, METTL25, METTL25B, METTL26, METTL2A, METTL2B, METTL4, METTL6, METTL9, MEX3C, MFAP1, MFAP3, MFF, MFSD1, MFSD11, MFSD12, MFSD8, MGAT1, MGAT2, MGAT4A, MGME1, MGMT, MGRN1,
MGST2, MIA2, MIA3, MIB2, MICAL1, MICAL2, MICAL3, MICB, MICOS10, MICOS10-NBL1, MICOS13, MICU1, MICU3, MID1IP1, MIDEAS, MIDN, MIEF1, MIEF2, MIEN1, MIER2, MIF4GD, MIGA1, MIGA2, MIMS1, MINDY1,
MINDY2, MIOS, MIPEP, MIPOL1, MIR1915HG, MIS12, MIS18A, MIS18BP1, MISFA, MISP3, MITD1, MIX23, MKI67, MKLN1, MKNK1, MKRN1, MLEC, MLH1, MLH3, MLLT1, MLLT10, MLNR, MLST8, MLXIP, MMAB,
MMACHC, MMADHC, MMP11, MMP14, MMP15, MMS19, MMS22L, MMUT, MNAT1, MND1, MNT, MOAP1, MOB3A, MOB4, MOCOS, MOCS1, MOCS2, MOGAT1, MOGAT3, MOGS, MOK, MON1A, MON2, MORC2, MORF4L1,
MORF4L2, MORN1, MORN2, MORN4, MOSPD1, MOSPD2, MOV10, MPC1, MPC2, MPDU1, MPDZ, MPG, MPHOSPH10, MPHOSPH6, MPHOSPH8, MPHOSPH9, MPI, MPLKIP, MPND, MPP1, MPPE1, MPRIP, MPST, MPV17, MPV17L,
MPV17L2, MPZL2, MPZL3, MR1, MRAS, MRFAP1, MRFAP1L1, MRGBP, MRM1, MRM2, MRM3, MRNIP, MROH1, MRPL1, MRPL10, MRPL11, MRPL12, MRPL13, MRPL14, MRPL15, MRPL16, MRPL17, MRPL18, MRPL19, MRPL2,
MRPL20, MRPL21, MRPL22, MRPL24, MRPL27, MRPL28, MRPL3, MRPL30, MRPL32, MRPL33, MRPL34, MRPL35, MRPL36, MRPL37, MRPL38, MRPL39, MRPL4, MRPL40, MRPL41, MRPL43, MRPL44, MRPL45, MRPL46, MRPL47, MRPL48,
MRPL51, MRPL52, MRPL53, MRPL54, MRPL55, MRPL57, MRPL58, MRPS10, MRPS11, MRPS12, MRPS14, MRPS15, MRPS16, MRPS17, MRPS18A, MRPS18C, MRPS2, MRPS21, MRPS24, MRPS25, MRPS27, MRPS28, MRPS30, MRPS31, MRPS33,
MRPS34, MRPS35, MRPS5, MRPS6, MRPS7, MRRF, MRS2, MRTFB, MRTO4, MSANTD2, MSANTD3, MSH2, MSH5, MSH6, MSI2, MSL1, MSL2, MSMO1, MSRB1, MSRB3, MST1, MST1R, MSTO1, MT1F, MT1G,
MT1X, MTA1, MTA2, MTAP, MTARC2, MTBP, MTCH1, MTCH2, MTCL2, MTCP1, MTDH, MTERF1, MTERF2, MTERF3, MTERF4, MTF1, MTF2, MTFMT, MTFP1, MTG1, MTHFD1, MTHFD1L, MTHFD2, MTHFD2L, MTHFS,
MTHFSD, MTIF2, MTLN, MTMR10, MTMR12, MTMR2, MTMR4, MTMR9, MTNAP1, MTO1, MTOR, MTPAP, MTPN, MTR, MTRES1, MTREX, MTRF1, MTRFR, MTRR, MTSS1, MTSS2, MTTP, MTURN, MUC1, MUC6,
MUTYH, MVB12B, MVD, MVK, MVP, MX1, MX2, MXD1, MXD4, MXI1, MXRA8, MYBBP1A, MYBL2, MYCBP2, MYD88, MYDGF, MYG1, MYH9, MYL11, MYL12A, MYL12B, MYL6B, MYLIP, MYLK, MYO15B,
MYO18A, MYO19, MYO1A, MYO1B, MYO1C, MYO5B, MYO5C, MYO6, MYO9B, MYOM1, MYPOP, MYSM1, MZT1, MZT2A, MZT2B, N4BP1, N4BP2L1, N4BP2L2, NAA15, NAA16, NAA20, NAA30, NAA35, NAA38, NAA40,
NAA50, NAA60, NAAA, NAB1, NAB2, NABP1, NABP2, NACA, NADK, NADK2, NAE1, NAF1, NAGK, NAGLU, NAGPA, NALF2, NAMPT, NANS, NAP1L4, NAPEPLD, NAPG, NARF, NARS1, NARS2, NASP,
NAT10, NAT14, NAT8, NAT9, NATD1, NAV2, NAXD, NAXE, NBEAL1, NBPF1, NBPF11, NBPF12, NBPF14, NBPF15, NBPF19, NBPF9, NCAM2, NCAPD2, NCAPD3, NCAPG, NCAPG2, NCAPH, NCAPH2, NCBP1, NCBP2,
NCBP2AS2, NCBP3, NCK1, NCKAP1, NCKAP5L, NCKIPSD, NCOA1, NCOA2, NCOA3, NCOA4, NCOA5, NCOA6, NCOA7, NCOR2, NCR3LG1, NCSTN, NDC1, NDC80, NDEL1, NDFIP2, NDOR1, NDRG1, NDRG2, NDRG3, NDST1,
NDST2, NDUFA10, NDUFA11, NDUFA12, NDUFA13, NDUFA2, NDUFA3, NDUFA6, NDUFA7, NDUFA9, NDUFAB1, NDUFAF1, NDUFAF3, NDUFAF4, NDUFAF5, NDUFAF6, NDUFAF7, NDUFAF8, NDUFB10, NDUFB11, NDUFB2, NDUFB3, NDUFB5, NDUFB6, NDUFB7,
NDUFB9, NDUFC1, NDUFC2, NDUFC2-KCTD14, NDUFS1, NDUFS2, NDUFS3, NDUFS4, NDUFS5, NDUFS6, NDUFS7, NDUFV1, NDUFV3, NECAB3, NECAP1, NECAP2, NECTIN2, NEDD1, NEDD4, NEDD4L, NEDD8, NEDD8-MDP1, NEIL3, NEK1, NEK11,
NEK2, NEK3, NEK4, NEK5, NEK8, NEK9, NELFCD, NEMF, NEMP1, NEO1, NET1, NETO2, NEU1, NEU3, NEU4, NEURL2, NEURL3, NEURL4, NEXN, NFAT5, NFATC3, NFE2, NFE2L1, NFE2L2, NFIA,
NFIB, NFIC, NFIL3, NFIX, NFKB1, NFKB2, NFKBIA, NFKBID, NFKBIL1, NFKBIZ, NFRKB, NFS1, NFX1, NFYA, NFYB, NFYC, NGDN, NGEF, NGLY1, NGRN, NHEJ1, NHERF1, NHERF2, NHLRC1, NHP2,
NHSL1, NIBAN2, NICN1, NID1, NIFK, NINJ1, NIP7, NIPA1, NIPA2, NISCH, NIT1, NIT2, NKAIN1, NKAIN4, NKAP, NKAPD1, NKD1, NKIRAS1, NKIRAS2, NKPD1, NKTR, NKX3-2, NLE1, NLGN2, NLK,
NLRC4, NLRC5, NLRX1, NMD3, NME1, NME2, NME4, NME6, NMNAT1, NMNAT3, NMRAL1, NMRK1, NMT1, NOA1, NOAZFP, NOB1, NOC3L, NOC4L, NOCT, NODAL, NOL10, NOL12, NOL3, NOL4L, NOL6,
NOL7, NOL9, NOLC1, NOMO1, NOMO3, NOP10, NOP14, NOP16, NOP2, NOP53, NOP56, NOP58, NOP9, NOPCHAP1, NOS3, NOSIP, NOTCH2, NOTCH2NLA, NOTUM, NOXA1, NOXO1, NPAT, NPC1, NPC1L1, NPC2,
NPDC1, NPEPPS, NPHP1, NPHP3, NPLOC4, NPM1, NPM2, NPM3, NPPB, NPRL2, NPRL3, NPTN, NPW, NQO1, NQO2, NR0B2, NR1D1, NR1D2, NR1H3, NR2C1, NR2C2, NR2F1, NR2F2, NR2F6, NR3C1,
NR4A1, NR4A2, NR5A1, NR6A1, NRAS, NRBP1, NRDE2, NREP, NRF1, NRL, NRM, NRSN2, NSA2, NSD2, NSD3, NSDHL, NSG2, NSL1, NSMAF, NSMCE1, NSMCE2, NSMCE4A, NSMF, NSRP1, NSUN2,
NSUN3, NSUN4, NSUN5, NSUN6, NT5C, NT5C3A, NT5C3B, NT5DC2, NT5DC3, NT5M, NTAQ1, NTMT1, NUB1, NUBP1, NUBP2, NUBPL, NUCB1, NUCB2, NUCLEOLIN, NUDC, NUDCD1, NUDCD2, NUDCD3, NUDT1, NUDT13,
NUDT16L1, NUDT18, NUDT2, NUDT21, NUDT3, NUDT4, NUDT4B, NUDT6, NUDT7, NUDT8, NUDT9, NUF2, NUFIP1, NUFIP2, NUMA1, NUP107, NUP133, NUP153, NUP155, NUP160, NUP188, NUP205, NUP210, NUP214, NUP37,
NUP43, NUP50, NUP62, NUP85, NUP88, NUP93, NUP98, NUPR1, NUS1, NUSAP1, NUTM1, NVL, NXF1, NXN, NXT1, OAF, OARD1, OAS3, OAT, OAZ1, OAZ2, OBSCN-AS1, OBSL1, OCEL1, OCIAD1,
OCRL, ODAD3, ODAD4, ODC1, ODR4, OFD1, OGA, OGDH, OGDHL, OGFOD1, OGFOD2, OGFR, OGG1, OGT, OIP5, OLA1, OLFM1, ONECUT1, OPA1, OPA3, OPLAH, OPRM1, OPTN, ORC1, ORC2,
ORC3, ORC5, ORM1, ORM2, ORMDL1, ORMDL3, OS9, OSBP2, OSBPL10, OSBPL2, OSBPL3, OSBPL7, OSBPL9, OSCAR, OSER1, OSGEP, OSGEPL1, OSGIN1, OSGIN2, OSMR, OSR2, OST4, OSTC, OSTF1, OTUB1,
OTUD1, OTUD4, OTUD5, OTUD7B, OTULIN, OTX1, OXA1L, OXNAD1, OXR1, OXSM, OXSR1, P2RX6, P2RY2, P3H3, P3H4, P4HA2, P4HB, PAAF1, PAAT, PABIR1, PABPC1, PABPC1L, PABPN1, PACC1, PACRG,
PACRGL, PACS2, PACSIN2, PACSIN3, PADI2, PAF1, PAFAH1B1, PAFAH1B2, PAFAH1B3, PAFAH2, PAH, PAICS, PAIP1, PAIP2, PAK1, PAK1IP1, PAK2, PAK4, PALM3, PALMD, PALS1, PALS2, PAM16, PAN3, PANK1,
PANK2, PANK4, PANX1, PANX2, PAPOLA, PAQR4, PARK7, PARL, PARN, PARP1, PARP10, PARP11, PARP2, PARP3, PARP9, PARPBP, PARVB, PATL1, PATZ1, PAWR, PAXBP1, PAXIP1, PAXX, PBK, PBRM1,
PBX2, PBX3, PC, PCBD2, PCBP1, PCBP2, PCBP4, PCCA, PCCB, PCDHB2, PCED1A, PCF11, PCGF1, PCGF5, PCID2, PCIF1, PCK1, PCK2, PCLAF, PCM1, PCMT1, PCMTD1, PCNP, PCNT, PCNX3,
PCSK6, PCSK7, PCSK9, PCTP, PCYOX1, PCYOX1L, PDAP1, PDCD10, PDCD11, PDCD2, PDCD2L, PDCD5, PDCD6, PDCD6IP, PDCD7, PDCL3, PDE11A, PDE12, PDE2A, PDE4C, PDE4D, PDE4DIP, PDE6D, PDE7A, PDE8A,
PDF, PDGFB, PDGFC, PDGFD, PDGFRB, PDHB, PDIA3, PDIA4, PDIA5, PDK1, PDLIM1, PDLIM2, PDLIM7, PDP1, PDPK1, PDPR, PDS5A, PDS5B, PDSS1, PDSS2, PDXDC1, PDZD11, PDZD7, PDZD8, PDZD9,
PDZK1, PEAK1, PEBP1, PEBP4, PECR, PEDS1, PEDS1-UBE2V1, PEF1, PEG3, PELI1, PELP1, PEMT, PER1, PER2, PER3, PERP, PES1, PEX1, PEX10, PEX11A, PEX11B, PEX12, PEX13, PEX14, PEX16,
PEX2, PEX3, PEX6, PFAS, PFDN2, PFDN5, PFKFB3, PFKFB4, PFKM, PFN1, PFN2, PGAM1, PGAM5, PGAP1, PGAP2, PGBD1, PGBD2, PGBD4, PGBD5, PGC, PGD, PGGT1B, PGK1, PGM2L1, PGM3,
PGP, PGRMC2, PGS1, PHAF1, PHB1, PHB2, PHC1, PHC3, PHETA1, PHF1, PHF10, PHF11, PHF12, PHF14, PHF19, PHF20L1, PHF21A, PHF3, PHF7, PHF8, PHKA1, PHKB, PHLDA1, PHLDA3, PHLDB1,
PHLDB2, PHLDB3, PHLPP2, PHPT1, PHRF1, PHTF1, PHTF2, PHYH, PHYHD1, PHYKPL, PI4KB, PIAS1, PIAS4, PIBF1, PICALM, PIDD1, PIERCE1, PIERCE2, PIEZO2, PIGA, PIGB, PIGBOS1, PIGC, PIGK, PIGL,
PIGN, PIGO, PIGP, PIGS, PIGT, PIGU, PIGV, PIGW, PIGZ, PIH1D1, PIH1D2, PIK3AP1, PIK3C3, PIK3CB, PIK3CD, PIK3IP1, PIK3R1, PIKFYVE, PIM1, PIM3, PIMREG, PIN1, PINK1, PINX1, PIP4K2B,
PIP4P1, PIP4P2, PIP5K1B, PIPOX, PISD, PITHD1, PITPNC1, PITPNM2, PITRM1, PITX1, PIWIL4, PJA2, PJVK, PKIB, PKIG, PKLR, PKM, PKMYT1, PKN2, PKNOX1, PKP2, PKP3, PKP4, PLA2G4B, PLAA,
PLAG1, PLAGL2, PLCD3, PLCH1, PLD1, PLD3, PLD6, PLEC, PLEKHA3, PLEKHA6, PLEKHA7, PLEKHA8, PLEKHB1, PLEKHG6, PLEKHH3, PLEKHJ1, PLEKHM1, PLEKHM3, PLEKHN1, PLEKHO1, PLEKHO2, PLG, PLGRKT, PLIN3, PLK1,
PLK3, PLK4, PLLP, PLOD1, PLOD2, PLOD3, PLPBP, PLPP3, PLPP5, PLPP6, PLS1, PLS3, PLSCR1, PLSCR3, PLXNB1, PLXNB3, PLXNC1, PLXND1, PMEL, PML, PMM2, PMP22, PMPCA, PMPCB, PMS1,
PMS2, PNISR, PNKD, PNKP, PNN, PNO1, PNP, PNPLA2, PNPLA4, PNPLA6, PNPLA7, PNPLA8, PNPO, PNPT1, PNRC1, PNRC2, POC1A, POC1B, POFUT1, POFUT2, POFUT3, POGK, POGLUT1, POGLUT2, POGLUT3,
POGZ, POLA1, POLA2, POLD1, POLD2, POLD3, POLDIP2, POLDIP3, POLE, POLE2, POLE3, POLE4, POLG, POLG2, POLH, POLI, POLM, POLN, POLQ, POLR1A, POLR1B, POLR1C, POLR1D, POLR1E, POLR1F,
POLR1G, POLR1H, POLR2A, POLR2B, POLR2C, POLR2D, POLR2E, POLR2H, POLR2I, POLR2J, POLR2J3, POLR2K, POLR2M, POLR3A, POLR3B, POLR3C, POLR3D, POLR3E, POLR3F, POLR3G, POLR3K, POM121, POM121C, POMGNT1, POMP,
POMZP3, PON2, POP1, POP5, POR, PORCN, POT1, POTEF, POU2AF1, POU3F1, POU4F1, PPA1, PPAN, PPARG, PPARGC1A, PPAT, PPCDC, PPCS, PPFIA3, PPFIBP2, PPHLN1, PPIA, PPIB, PPID, PPIF,
PPIG, PPIH, PPIL2, PPIL4, PPIL6, PPM1A, PPM1B, PPM1G, PPM1H, PPM1M, PPME1, PPP1CA, PPP1CB, PPP1CC, PPP1R10, PPP1R11, PPP1R12B, PPP1R13L, PPP1R14B, PPP1R15A, PPP1R15B, PPP1R16A, PPP1R2, PPP1R21, PPP1R35,
PPP1R37, PPP1R3C, PPP1R3D, PPP1R3E, PPP1R8, PPP1R9A, PPP1R9B, PPP2CB, PPP2R1A, PPP2R2A, PPP2R3A, PPP2R3B, PPP2R3C, PPP2R5A, PPP2R5C, PPP2R5D, PPP3CA, PPP3CB, PPP3CC, PPP3R1, PPP4C, PPP4R1, PPP4R2, PPP4R3A, PPP4R3B,
PPP5D1P, PPP6C, PPP6R1, PPP6R2, PPP6R3, PPT1, PPT2, PPWD1, PRAG1, PRC1, PRCC, PRDM10, PRDM15, PRDM2, PRDX1, PRDX2, PRDX4, PRDX6, PRELID1, PRELID3A, PREP, PREPL, PRH1, PRICKLE3, PRIM1,
PRIM2, PRIMPOL, PRKAA1, PRKAA2, PRKAB1, PRKAB2, PRKACA, PRKACB, PRKAR1A, PRKCA, PRKCE, PRKCQ, PRKCSH, PRKCZ, PRKD2, PRKD3, PRKDC, PRKN, PRKRA, PRKRIP1, PRLHR, PRLR, PRMT1, PRMT2IP, PRMT3,
PRMT5, PRMT7, PRNP, PROC, PROCA1, PRODH2, PRORP, PROSER2, PROSER3, PROZ, PRP4K, PRPF18, PRPF19, PRPF3, PRPF31, PRPF38A, PRPF40A, PRPF40B, PRPF6, PRPF8, PRPSAP1, PRPSAP2, PRR11, PRR12, PRR13,
PRR14L, PRR15, PRR3, PRR4, PRR5, PRR5-ARHGAP8, PRR7, PRRC1, PRRG2, PRRT1, PRSS27, PRTG, PRXL2A, PRXL2B, PRXL2C, PSCA, PSD, PSMA1, PSMA2, PSMA3, PSMA4, PSMA5, PSMA6, PSMA7, PSMB1,
PSMB10, PSMB3, PSMB6, PSMB9, PSMC1, PSMC2, PSMC3, PSMC3IP, PSMC4, PSMC5, PSMD1, PSMD10, PSMD12, PSMD13, PSMD14, PSMD2, PSMD3, PSMD4, PSMD6, PSMD7, PSMD8, PSMD9, PSME3, PSME3IP1, PSMF1,
PSMG1, PSMG2, PSMG3, PSMG4, PSPC1, PSPH, PSRC1, PSTK, PSTPIP1, PTBP1, PTBP2, PTBP3, PTCD1, PTCD2, PTCD3, PTDSS1, PTEN, PTGES3, PTGR2, PTGR3, PTK2, PTK6, PTK7, PTMA, PTOV1,
PTP4A2, PTPN1, PTPN11, PTPN12, PTPN2, PTPN23, PTPRD, PTPRG, PTPRH, PTPRN, PTPRS, PTRH2, PTS, PTTG1, PUF60, PUM1, PUM2, PUM3, PURA, PURB, PURG, PUS1, PUS10, PUS7, PUSL1,
PVR, PWP1, PWP2, PWWP2A, PWWP2B, PWWP3A, PXDC1, PXK, PXMP2, PXT1, PYCR1, PYCR2, PYCR3, PYGL, PYGO2, PYROXD1, QARS1, QKI, QNG1, QPCTL, QRICH1, QRSL1, QSER1, QSOX1, QTMAN,
QTRT1, QTRT2, R3HCC1, R3HCC1L, R3HDM2, RAB11A, RAB11FIP1, RAB11FIP2, RAB11FIP3, RAB11FIP4, RAB17, RAB18, RAB1A, RAB1B, RAB20, RAB21, RAB24, RAB26, RAB27A, RAB27B, RAB29, RAB2A, RAB2B, RAB30, RAB33B,
RAB35, RAB37, RAB3D, RAB3GAP2, RAB3IP, RAB40C, RAB43, RAB4A, RAB5B, RAB5C, RAB5IF, RAB6A, RAB8A, RABAC1, RABEP1, RABEP2, RABEPK, RABGEF1, RABGGTA, RABGGTB, RABIF, RABL2B, RABL6, RAC1, RACGAP1,
RACK1, RAD1, RAD17, RAD18, RAD21, RAD21L1, RAD23A, RAD23B, RAD50, RAD51, RAD51C, RAD51D, RAD52, RAD54B, RAD54L, RAD9A, RAE1, RAF1, RAI1, RAI14, RALA, RALB, RALBP1, RALGAPB, RALGDS,
RALGPS2, RALY, RAMAC, RAN, RANBP1, RANBP10, RANBP2, RANBP3, RANBP6, RANBP9, RANGAP1, RAP1B, RAP1GAP, RAP1GDS1, RAP2C, RAPGEF3, RAPGEF5, RARA, RARS1, RARS2, RASA1, RASA2, RASD1, RASGRF1, RASGRP2,
RASL10B, RASL11A, RASSF3, RASSF4, RASSF7, RB1, RBBP4, RBBP5, RBBP6, RBBP7, RBBP8, RBBP9, RBFA, RBFOX2, RBIS, RBKS, RBL1, RBM10, RBM12, RBM12B, RBM14, RBM15, RBM15B, RBM17, RBM18,
RBM19, RBM22, RBM23, RBM25, RBM26, RBM27, RBM28, RBM3, RBM34, RBM39, RBM4, RBM45, RBM48, RBM4B, RBM6, RBM7, RBMS1, RBMX, RBMX2, RBPJ, RBSN, RBX1, RCAN1, RCAN3, RCBTB1,
RCC1, RCC1L, RCC2, RCCD1, RCHY1, RCL1, RCN1, RCN2, RCOR1, RCOR2, RCOR3, RDH10, RDH11, RDX, RECK, RECQL, REEP2, REEP3, REEP4, REEP5, RELA, RELCH, RELL2, RELN, RELT,
REPIN1, REPS1, RER1, RERE, RESF1, REST, RETREG2, REV1, REV3L, REX1BD, REXO1, REXO2, REXO4, REXO5, RFC1, RFC2, RFC3, RFC4, RFC5, RFESD, RFFL, RFK, RFLNA, RFNG, RFT1

Transcription factor: DMAP1 (DNA methyltransferase 1 associated protein 1)
